GO term: NADP+ catabolic process
Species: Sus scrofa
Database: Gene Ontology annotations
Description: The chemical reactions and pathways resulting in the breakdown of nicotinamide adenine dinucleotide phosphate (NADP+), a coenzyme that interconverts with its reduced form, NADPH, in many redox and biosynthetic reactions.
Identifier: GO:0006742
Synonyms: NADP (oxidized) catabolic process; NADP (oxidized) catabolism; NADP (reduced) catabolic process; NADP (reduced) catabolism; NADP breakdown; NADP catabolic process
Parent terms: is a purine nucleotide catabolic process; is a NADP+ metabolic process; is a pyridine nucleotide catabolic process
Aspect: biological process
Evidence codes: IBA biological aspect of ancestor; IEA electronic annotation

Genes annotated directly (2):
- NUDT17 (nudix hydrolase 17): involved in, IBA
- NUDT12 (nudix hydrolase 12): involved in, IBA; IEA
